Phenotype: normal protein localization to chromatin at snoRNA gene
Species: Schizosaccharomyces pombe
Database: PomBase single-locus phenotype annotations
Description: A cell phenotype observed in the vegetative growth phase of the life cycle in which the localization of a protein to chromatin at small nucleolar RNA (snoRNA) genes is normal (i.e. indistinguishable from wild type).
Identifier: FYPO:0005086
Synonyms: normal protein localisation to chromatin at snoRNA gene; normal protein localization to chromatin at snoRNA gene during vegetative growth
Parent terms: is a normal protein localization to chromatin during vegetative growth

Genes whose perturbation gives this phenotype (1):
- clr4 (histone lysine H3-K9 methyltransferase (Suv39) Clr4): clr4delta (deletion, Chromatin immunoprecipitation experiment) PMID:21151114
